Organism: Canis lupus familiaris
Source: Gene Ontology annotations
Aspect: biological process
Evidence codes: IEA electronic annotation

Genes annotated directly (1):
- TGFB2 (transforming growth factor beta 2): involved in, IEA

Further genes annotated to more specific terms (2):
POFUT3 FUT9

GO term: somatic stem cell division
The self-renewing division of a somatic stem cell, a stem cell that can give rise to cell types of the body other than those of the germ-line.
Identifier: GO:0048103
Synonyms: somatic stem cell renewal
Parent terms: is a stem cell division
Child terms with annotated genes: neuronal stem cell division (2)
